# amino acid transmembrane transport (GO:0003333)

Organism: Drosophila melanogaster
Source: FlyEnrichr library GO Biological Process GeneRIF Predicted zscore
Set type: genes predicted for the term from their co-expression with genes already linked to it

Genes (103):
- rg (rugose)
- chp (chaoptin)
- inaD (inactivation no afterpotential D)
- eys (eyes shut)
- ec (echinus)
- vari (varicose)
- mirr (mirror)
- sas (stranded at second)
- ogre (optic ganglion reduced)
- ninaB (neither inactivation nor afterpotential B)
- Pkn (Protein kinase N)
- wnd (wallenda)
- Pph13 (PvuII-PstI homology 13)
- dpp (decapentaplegic)
- sdk (sidekick)
- fw (furrowed)
- rols (rolling pebbles)
- pyr (pyramus)
- Ipk1 (Inositol phosphate kinase 1)
- numb (numb)
- Cirl (Calcium-independent receptor for alpha-latrotoxin)
- sano (serrano)
- hbs (hibris)
- esn (espinas)
- tkv (thickveins)
- salm (spalt major)
- Dfd (Deformed)
- wit (wishful thinking)
- Culd (CUB and LDLa domain)
- eyg (eyegone)
- Ptp4E (Protein tyrosine phosphatase 4E)
- trp (transient receptor potential)
- dally (division abnormally delayed)
- fj (four-jointed)
- Nrx-IV (Neurexin IV)
- Egfr (Epidermal growth factor receptor)
- Dad (Daughters against dpp)
- Mob2 (Mob2)
- ft (fat)
- wg (wingless)
- noc (no ocelli)
- norpA (no receptor potential A)
- psq (pipsqueak)
- ed (echinoid)
- ci (cubitus interruptus)
- dlg1 (discs large 1)
- bdl (borderless)
- rdgB (retinal degeneration B)
- t (tan)
- shg (shotgun)
- Fbxl4 (F box and leucine-rich-repeat gene 4)
- uif (uninflatable)
- Psi (P-element somatic inhibitor)
- Ank2 (Ankyrin 2)
- Inx3 (Innexin 3)
- drl (derailed)
- stops (slow termination of phototransduction)
- pyd (polychaetoid)
- mle (maleless)
- Pdh (Photoreceptor dehydrogenase)
- Nrg (Neuroglian)
- Galphaq (G protein alpha subunit q)
- Inx2 (Innexin 2)
- Arr2 (Arrestin 2)
- Cad99C (Cadherin 99C)
- Mhcl (Myosin heavy chain-like)
- bowl (brother of odd with entrails limited)
- ds (dachsous)
- crb (crumbs)
- Tollo (tollo)
- ninaC (neither inactivation nor afterpotential C)
- so (sine oculis)
- scrib (scribble)
- trn (tartan)
- PlexB (Plexin B)
- Dll (Distal-less)
- fz2 (frizzled 2)
- 18w (18 wheeler)
- AGO1 (Argonaute-1)
- TBPH (TAR DNA-binding protein-43 homolog)
- Sik2 (Salt-inducible kinase 2)
- Rh5 (Rhodopsin 5)
- ths (thisbe)
- per (period)
- Fas3 (Fasciclin 3)
- stum (stumble)
- CarT (Carcinine transporter)
- Gli (Gliotactin)
- Dab (Disabled)
- sog (short gastrulation)
- chn (charlatan)
- gl (glass)
- Pcf11 (Pcf11 cleavage and polyadenylation factor subunit)
- B-H1 (BarH1)
- Cad96Ca (Cadherin 96Ca)
- Lrrk (Leucine-rich repeat kinase)
- beta-Spec (beta Spectrin)
- sdt (stardust)
- grh (grainy head)
- app (approximated)
- Tnks (tankyrase)
- trpl (transient receptor potential-like)
- sgg (shaggy)
